MYH-9 related disease
Xenopus tropicalis, Alliance of Genome Resources disease annotations

A blood platelet disease that has material basis in mutations in the MYH9 gene. It is characterized by thrombocytopenia, enlarged platelets, sensorineural hearing loss and presenile cataract.

Identifier: DOID:0060651
Synonyms: Alport syndrome with leukocyte inclusions and macrothrombocytopenia; Alport syndrome with macrothrombocytopenia; APSM; autosomal dominant MYH9 spectrum disorders; BDPLT6; bleeding disorder, platelet-type, 6
Parent terms: is a sensorineural hearing loss; is a thrombocytopenia; is a blood platelet disease
Child terms with annotated genes: autosomal dominant nonsyndromic deafness 17 (1)
Evidence codes: IEA electronic annotation

Associated genes (3):
- myh11 (myosin heavy chain 11): implicated via orthology, IEA based on zip (Dme)
- LOC100493774 (myosin-10): implicated via orthology, IEA based on zip (Dme)
- myh9 (myosin heavy chain 9): marker via orthology, IEA based on MYH9 (Hsa) | implicated via orthology, IEA based on MYH9 (Hsa), Myh9 (Mmu), zip (Dme)
